protein localization to Golgi apparatus
Drosophila melanogaster, Gene Ontology annotations

A process in which a protein is transported to, or maintained in, a location within the Golgi apparatus.

Identifier: GO:0034067
Synonyms: protein localisation in Golgi apparatus; protein localization in Golgi apparatus
Parent terms: is a protein localization to organelle
Child terms with annotated genes: protein retention in Golgi apparatus (1); protein localization to Golgi membrane (4)
Aspect: biological process
Evidence codes: IBA biological aspect of ancestor; IDA direct assay; IMP mutant phenotype; ISS sequence or structural similarity

Genes annotated directly (7):
- Arfrp1 (ADP-ribosylation factor related protein 1): involved in, IBA
- Arl1 (ADP ribosylation factor-like 1): involved in, IMP PMID:24610947
- CG7530 (uncharacterized protein): involved in, IBA
- GCC185 (GRIP and coiled-coil domain containing 185 kDa): involved in, ISS
- Rab1 (Rab1): involved in, IMP (has input sau; has input garz) PMID:28100664
- Sys1 (Sys1 golgi trafficking protein): involved in, IBA
- ttm50 (tiny tim 50): involved in, IDA (has input CalpA) PMID:32848200

Further genes annotated to more specific terms (3):
Arl5, Cog7, GABPI
